Organism: Homo sapiens
Source: GTRD 20.06 (part 7 of 8)
Method: at least one ChIP-seq meta-cluster of the factor in the promoter, -1000 to +100 bp from the transcription start site

Bound genes, continued:
RN7SL253P, ME1, ZNF619, LMO2, AP001267.2, PCAT7, ZFPM1-AS1, ENSG00000280303, DCTPP1, FKBP14, ZNF321P, ENSG00000274259, ENSG00000226435, AC016745.2, SURF1, SEMA6D, GNB1-DT, SLC44A1, PPP1R3F, GPCPD1, OCIAD1-AS1, LOC124900352, AXIN2, ENSG00000238141, ODF2,
AC011120.1, MYEOV, ATOSB, ENSG00000241690, FAAP24, ENSG00000270761, SYCN, NDC80, FAM117A, ENSG00000281584, PPP1R3B-AS1, MIF4GD-DT, ZNF211, GPSM2, LOC105378482, LGALS8-AS1, SBDS, DOCK9, TVP23B, TPTE2-AS1, CYP1B1, MRPL22, AP001429.1, TMEM201, MARF1,
PRKG2-AS1, MIR1587, LDB3, RDH14, TM9SF1, ABHD2, LINC02112, AL592078.1, AL021707.7, UBE2G1, AP001021.3, RNASEH2C, NMD3, ZNF782, NUDC, ABCD4, NCBP1, LARP6, SKIC2, SYT6, WT1, DOCK4, GPR161, PDZD11, AP3M1,
MAPK6-DT, ENSG00000275294, RBM12, CREB3L3, SAG, RELL2, LMOD1, NR1I3, ARL8A, PLEKHF2, CPNE2, CTBP1, TSTD2, AC106900.1, ENSG00000276386, MRPL28, LINC01331, ENSG00000236269, MYBL1, ENSG00000226773, GRHL3, RAB33B-AS1, GCC1, ENSG00000272933, IFT172,
AC027031.2, E2F2, ENSG00000278958, AGFG2, KIRREL1, AC009656.1, CMTM4, ARHGAP19-SLIT1, ENSG00000272693, AK1, RNY4P37, BLZF1, NKD1, B4GALT4, DGAT2-DT, ENSG00000281472, CPEB4, AC007349.2, GALNT8, ENSG00000279322, ENSG00000271013, CYB5R3, ENSG00000169253, MRPS9, IKBKG,
ST6GALNAC6-1, CPOX, STK33, PMS2, ZNF180, WDSUB1, AL513324.1, TCAF1, ZNF8-DT, TBX4, AC131211.1, ADPGK-AS1, MPDZ, ADGRB3, ENSG00000249494, ENSG00000279692, KIF5A, NMB, ENSG00000275386, SLC27A3, ING2-DT, PLCE1, ZNF425, TRBJ1-6, RNU4-48P,
ENSG00000224944, IGFBP7, TAGLN3, AC120024.1, AL449266.1, RCOR2, PCSK6-AS1, GFRA1, AKAP19, AKAP13, BASP1, GJD2, CRTC2, LOC100422399, B3GALT2, RNU7-71P, DBX2, TEKT2, FGR, NXT1, ITPR2, OAF, RNVU1-2, MDM2, AP006621.1,
EOGT, RPL23AP79, ENSG00000255535, XRN2, RABGAP1L-AS1, ENSG00000261761, LOC392266, MRAP2, IFNA11P, ENSG00000272205, DYNC2I2, RPS15, RNF225, ENSG00000215440, ORC4, KCNJ13, PAPSS1, AC027644.3, HNF4A-AS1, PHOSPHO1, ANKRD13D, TRAM1, SAPCD1, ANKRD11-AS2, AC098859.2,
ENSG00000177738, PLCD4, TMTC1, AL031667.3, ALDH6A1, PDCD11, ENSG00000253507, LOC105376060, LARP4B, PHF2, ENSG00000273658, TRAV41, AP001922.6, LOC124900306, MTHFD2L, AL138995.1, CD82, ZMAT1, ODAD3, NIBAN3, MID1, SNORA48, AC022903.1, SDC1, AC005332.4,
TNK1, HLA-C, ZBTB39, ENSG00000273537, ABHD10, LINC02429, POFUT4, ZNF747-DT, KRTCAP2, RTN4RL2, PHLDA2, SPATA7, ZNF671, LAMA2, AGPS, ADAMTS18, TRIM64EP, MIR210HG, ADGRF3, MIR3185, DBF4, BATF2, AC007029.1, ITGB1, PRTN3,
MTCO3P12, RBM26-AS1, AL021707.5, ZNF232-AS1, ABHD5, CFAP97D1, ELN-AS1, SEPTIN2, MTERF3, ENSG00000273137, TTC38, RNU6-745P, CCDC144NL, CAD, EIF1B, THAP12, HSD3B7, NACC2, DENND2A, ETV3, AC040169.3, ATAD3A, GPR37, U91328.2, ENSG00000253772,
ENSG00000267737, PNMT, SDHAF1, CPAMD8, RBM43, ZNF823, AFG2A, BEX2, DUSP19, AC112721.2, ENSG00000244086, PEX5L, IGF2R, RMDN1, VMA12, AL357078.2, MALSU1, ACOX1, ENSG00000259784, ZNF831, MAPK9-DT, LINC01431, INTS1, CDK8, UPP1,
ZNF417, ZXDC, MYO1C, PRPF19, F2RL1, MT-ND4L, VOPP1, RN7SKP57, ENSG00000268784, DNAJB12, RABL2B, COPZ1, AC008406.3, CELSR3, ALDH3A1, ENSG00000148362, AC005944.1, LINC02476, LINC00970, AL133419.1, ENSG00000236731, ENSG00000248547, PGAP3, SMIM15, TICRR,
LOC100289518, TFAP2A, NUBP2, ACTR3, CDH24, TOLLIP-DT, U2AF2, MIDN, ARRB1, AJ239318.1, DYNLT3, AC063962.1, SQLE, ZMAT3, MIR4726, MRLN, HMGB1, AC018814.1, EXD1, KCNIP3, NR2C2, PAIP2, RNF168, DIAPH3-AS1, AC104564.3,
ENSG00000266969, HACD1, ENSG00000279992, ABHD8, LOC124906145, LOC124903670, NKX3-2, TMED8, L2HGDH, EPHA5-AS1, PARVA, ENSG00000202360, SLC61A1, NOL6, NMNAT1, ENSG00000277782, AL365330.1, CREB3L2-AS1, ENSG00000267581, BRMS1, ENSG00000263963, PLAG1, CRYBG3, VPS9D1, ENSG00000256664,
APOL4, TMEM203, MIR5093, RPL7, HSPD1P10, TOGARAM1, PTPN9, GREB1L-DT, POLK, ALYREF, ENSG00000269421, PTPN11, AC010733.2, RPS12, AL139287.1, ZNF548, ZNF33A, TRPS1, TTC28, GOLGA8A, ZNF519, SMARCD1, SATB1, ENSG00000197582, MYB,
PRTG, TIGD1, LHPP, LINC01535, AC147651.3, ENSG00000272356, GALNT18, OLFML3, LLGL1, FBXL13, RNF126, ENSG00000280083, UPF3A, PGBD1, KDM7A-DT, PDLIM2, SNORA29, LCAT, ENSG00000226912, GARRE1, FOXN3, EZH2, MED1, AP006287.2, CREBL2,
ENSG00000273472, ATP6V0E2-AS1, JAM2, ALDH5A1, ETV4, STC1, B3GALNT1, ENSG00000232369, LOC124900561, ENSG00000261071, CRLF3, ENSG00000258959, CD302, CRAT37, ITSN2, RNU5E-4P, ENSG00000266913, ENSG00000279068, PLXNA2, PPP1R12A-AS1, NEIL1, H3C9P, PRCP, CELF5, MIR4710,
TRIM23, ENSG00000253819, FGF14-IT1, ENSG00000228265, INSM1, OTUD1, AP003419.3, COPRS, ENSG00000251309, RNU4-2, LOC124907725, ENSG00000227711, UNC80, MIR6759, CEP126, GPR180, AQR, HINT3, AC079031.1, PKN2, ABL2, CFAP161, CHL1, NAGA, LOC101927164,
LOC102723896, CD46P1, ARHGDIA, PABPN1, ERFE, ENSG00000227959, MED12L, MAPK12, CLIC4, LINC02159, RARA, AC090970.2, AC009560.1, TPRKB, SNCA, ERBB2, ENSG00000240875, PCTP, DRAXIN, DDHD1, AP002815.1, C19orf67, ENSG00000174680, CDH3-AS1, POLR2C,
ENSG00000250264, SNORD45C, LAMA3, SNORD84, RTTN, FCHO1, SLC45A4, BCAT2, TBX3, IGFN1, GDPGP1, ENSG00000270084, CIP2A, ENSG00000259066, PA2G4, NSMCE1-DT, FKBP15, AC092143.2, C2orf76, NUDT14, TMEM144, PRKAR2A, L34079.3, RIGI, ZNF24,
ENSG00000204685, FBXO41, S100A10, TREX1, GNAL, ENSG00000231881, ZNF571, ENSG00000250330, NSRP1, MIR1302-3, VAV2, AAK1, AC107220.1, NOS1AP, ZNF506, HEPH, ALKBH6, MFN2, GTF2H1, ATP2B3, PHPT1, GEMIN5, RRN3, ENSG00000177803, LINC03140,
SMUG1, PHKB, MRPL40, ZNF746, ATP6V1C2, SIPA1L1, CHCHD7, ZNF490, WWP1, CCDC9, ARID3B, FOXO1, RBM14, PIWIL4, SLC18A3, SRI, ENSG00000267905, ATG4B, EIF1, PTPN2, ENSG00000233073, PNKP, ABCC3, PYCARD-AS1, SUPT6H,
CAPN14, H2BC7, LOC105375448, ENSG00000282206, FOXP4, NCBP2AS2, ENSG00000268230, ANAPC1, ZBTB20, MORC3, RBPMS2, ENSG00000283138, CCL15, BICDL1, ENSG00000248587, MAPK6, ENSG00000254929, ZNF79, KC6, ADGRB2, PROX1, MYO9B, P2RY8, KRT19P2, ENSG00000177418,
AC087388.1, TARBP1, ENSG00000229666, SUPT20H, RBM48, OAZ1, AC026202.2, TSPAN5, ENSG00000227028, SUSD4, ZNF593OS, AC048344.4, AL157400.5, ENSG00000275231, AL354956.1, LOC124904535, PLCXD3, PTBP2, AP002768.1, ENSG00000269110, FUT3, CAPN10, TYR, REST, ENSG00000258072,
SPEF2, ENSG00000277809, CPQ, GCLC-AS1, RASGEF1B, ENSG00000217653, SFXN4, Z73495.1, TSLIG1, JPH3, KAT6A, CARHSP1-DT, ENSG00000251161, SERPINE2, ADAMTS19, RFXAP, AP000474.1, ZMYM5, KRAS, LCORL, ENSG00000183514, CXADR, DAB2IP, RNU6-218P, SPATS2,
SNORA3A, INHBE, AC079362.1, TMEM151B, CISH, COPG2, BCL11B, MRPL30, ABL1, ENSG00000279660, RNF5, BRK1, ZNF277, ENSG00000282718, ZHX1-C8orf76, MICOS13, ENSG00000248979, BMS1P4, ITGA3, SLIRP, ZNF407, CCL24, DNAI3, RN7SL749P, ABTB2,
BRPF1, PIGM, CSNK1E, LINC02078, DCX, IL18R1, CLSTN3, MAHAC, MRGPRG-AS1, AMDHD1, LSM5, LRCH3, SCNN1G, AARS2, ARHGEF3, ENSG00000269811, RAC2, FKBP8, ENSG00000272679, SNORA53, IMPG2, SLX4IP, UGT2A1, GAS1, ENSG00000218749,
NR4A2, RNFT1, FZD10, PPP4R3A, FBXO6, PDCD7, LKAAEAR1, AC011595.1, TRIO, TRIR, SLC25A51, LRRC37A11P, DPYSL3, AP002478.2, SLC15A1, IMPDH1, MIR591, LOC105371597, VIRMA, SHROOM3, MFF-DT, SPATA6L, C6orf62, AC009102.1, NDUFB9,
WDR12, ENSG00000226666, FLYWCH1-AS1, NPIPB2, MPHOSPH6, MIR320A, LINC01451, RN7SL181P, TIGD7, ENSG00000245694, UGT3A1, FMO6P, LINC01500, GAB2, RD3, CDH7, PPL, ENSG00000269107, TTPAL, CELF2-AS1, ELMO2, SELL, SLN, ENSG00000227203, GRM4,
ENSG00000280198, RN7SKP14, DUSP22, ENSG00000282278, LOC112268176, AL049777.1, CCDC148, TP53BP1, ENSG00000188280, LRRC45, TSC22D1-AS1, ENSG00000225413, PLEKHN1, APOE, MIR3193, SOD2, AC127024.5, TRAJ14, CSHL1, FXYD5, NAP1L2, A2ML1, NSUN4, GOLGA5, LPCAT4,
TWSG1-DT, RFC3P1, LOC124903398, SKIC3, RFFL, ENSG00000264488, SQLE-DT, ZNF664, STK25, MAEL, TNFRSF17, ATIC, CMC2, PSD2-AS1, NGDN, ANKRD55, GTF2A2, KARS1, CRACD, VAC14, SIRT4, C6orf163, HMGXB3, TAX1BP1, LOC101927708,
PRRG1, OLR1, NUDT16-DT, PNPLA8, KIAA0319, ENSG00000272172, SETX, CHRNA7, CNRIP1, ENSG00000248503, KCTD13, KIF2C, ZNF32, AC016257.1, TRIM8, ZNF22-AS1, AP000997.2, PCARE, TYMS, ENSG00000231840, ENSG00000235032, AP000911.1, ACADVL, TLCD5, TGFB1,
RPS15AP19, SAE1, PPP1R15B, ENSG00000271576, ENSG00000277290, ENSG00000269038, ZNF281, CIZ1, NPTN, AC010654.1, KLRD1, RPS2P36, TCP1, ARMC6, PIKFYVE, PLIN3, SGCB, CCDC86, SNORD12, POT1, RMP64, MKS1, RNU6-504P, TBX10, LINC02860,
ENSG00000267561, ST20-MTHFS, SMIM7, ENSG00000259843, GLRB, ZNF778, EEF1AKMT1, VCL, LINC02026, PPP2R3C, PSMD2, SRSF5, CNP, SERPINB9, MBNL3, ADH5P3, PACRG, PRRG2, DSC2, ATP4A, CPNE5, LOC124906712, LYVE1, ENSG00000280183, HTT-AS,
MIR6796, FAM120C, ANKLE2, LOC101928087, SRXN1, AC005306.1, ENSG00000260488, SLC12A9-AS1, AC005726.3, PPM1J, PRMT2IP, ELFN1-AS1, IKBIP, LOC107984010, PDCD6, ARMC1, ZNF581, KPNA1, MIR6729, AC091849.2, SNORD118, MCPH1-DT, DDX39A, PDP1, B3GNT2,
AC010997.5, ENSG00000259917, PIGF, BCO2, ENSG00000259369, AC062015.1, PATJ, ENSG00000187172, OSBPL6, CDC42EP4, ENSG00000259931, FOXN2, LINC01504, LANCL1, PLCB3, SNORA41, SNORD56, ACAA2, POLR3G, SPINDOC, PDK2, HMBS, RNF43, SLC1A7, MIR4706,
NOMO2, NOTCH2, HUS1, PANX1, PLEKHF1, FNDC1-AS1, ENSG00000229388, MTND2P8, GPM6B, ANAPC13, CENPN, HMGA2-AS1, SUPT16H, VCAN, ARB2A, MBTPS1, ST3GAL3, IL10RA, EIF3K, XKR9, SIPA1L1-AS1, ARRDC1, CD109-AS1, DPY19L2P3, MRFAP1L1,
AC092279.1, NDST1, LINC01393, FUNDC1, TRIM6, PRKX, FO704657.1, ENSG00000239280, GPRASP3, ENSG00000255073, PCDHGB1, PIAS4, PGLYRP4, SPHK2, LINC01455, MAPT, TCAM1P, MROH5, AL034428.1, AL442128.2, ENSG00000235121, PRMT3, MAGED2, ZNF579, AC016738.1,
ENSG00000240036, LINC01829, SAMTOR, AC004839.2, NID2, DNAH9, CNDP2, SETD4, ENSG00000173366, ENSG00000235945, GYS1, POLR2F-AS1, L3MBTL4, TUBB3, LCN8, AC022098.2, PTDSS2, SCYL2P1, ENSG00000257390, GFOD1, BAX, TRAPPC6A, IGLV3-19, ENSG00000259529, SAXO6,
ITFG2, DCAF15, INPP4B, AC134682.1, RAB29, ENSG00000258595, ENSG00000268858, ENSG00000273721, LINC01392, ENSG00000268975, RN7SKP192, PIPOX, VILL, RANBP3, FBXO43, AC092794.1, ENSG00000247993, LSP1P2, RBBP8, POLR1E, ASB5, R3HDM2-DT, RPL26, ENSG00000268620, ENSG00000235497,
LOC124906348, NPNT, KLHL26, HIPK1, GYPA, LOC124904146, MRPS12, TMEM39B, ZNF672, PKP3, CHCHD5, CRYAB, EDF1, MCF2, MRPS7, PTGER3, ACO2P1, ZNF503-AS2, DLG2, GSTO2, COL4A6, NT5C, RARS1, PIH1D1, AC073283.2,
LRRC32, USP19, ANO3, MIR638, DENND10, TNIK, KLHL12, ENSG00000280187, CCT6P1, CHRNB2, ZNF667, SPON2, ENSG00000282996, SMAD7, SNX30-DT, ERCC3, ENSG00000261575, LSM8, MFSD12, RC3H2, TRAJ51, PCYT1A, EDARADD, NDUFA13, PAN3,
LGMN, CD68, KDM4B, PES1, PGA3, RN7SL116P, RABGAP1L-DT, ENSG00000279840, LOC101929457, ENSG00000234636, ZNF630, AC121761.2, A1BG, MSX1, DR1, TOX-DT, CYP51A1-AS1, POLDIP3, AC073314.1, LACC1, ATG16L1, KPNB1-DT, TBC1D13, AC145423.2, RFC3,
ARHGEF10, ZNF346, FMR1NB, LYPLAL1-DT, STK38L, AL031275.1, CES4A, ZNF649-AS1, SSR3, LINC03143, REEP2, RNU6-80P, HGFAC, SHOC1, AL158835.2, AL035658.1, BFAR, ZFP90, RWDD3-DT, ASTL, SLC2A11, ENSG00000283635, MAN2A2, AC006111.1, DUSP23,
SCART1, HOMER2, MIR589, MCCC1, RASA2, AC092944.1, HYOU1, NANOS3, LGI4, ENSG00000248334, PARP1, MRPL18, TYW5, ARL4D, ENSG00000235908, MAP1LC3A, RNF166, CDH19, SNX32, ENSG00000270705, ENSG00000271414, RASSF5, VAV3, ZAR1L, OR5F2P,
GATD1, DNMBP, FANCI, VPS11, LOC101926908, MIR4434, ENSG00000250159, JAM3, HNRNPM, CDH18, AGO3, LRFN4, DGKB, AC016556.1, PEX1, ENSG00000234076, USP1, DSTYK, ENSG00000246095, ZNF616, ENSG00000226419, RNVU1-28, ENSG00000271200, H4C4, SNORA8,
ENSG00000271335, ZNF25, TATDN3, AAR2, MAPK9, POMT2, ALOXE3, PIERCE1, AC005381.1, PKNOX2-DT, ADARB2, RPS6KA3, RAB23, NUP93-DT, GNAZ, BRINP1, ENSG00000277324, MOCS1, HEATR5A-DT, ENSG00000280177, MTX2, G3BP1, DNAH17, KBTBD7, HYAL4,
HRK, SLC1A3, AC124276.1, HABP2, VBP1, LOC101929609, NOVA1-DT, ENSG00000230091, ZDHHC6, ENSG00000251151, PARP11, TRPT1, ZMYM6, SART3, LOC102723670, STYXL1, PPM1K-DT, AC133552.5, CCND1, ENSG00000253582, SSH1, STAG2, WDFY2, RPL17P41, RPL23AP7,
NTRK1, ENSG00000234494, SMIM1, CIRSR, ZDHHC15, KHNYN, SPIC, ZNF518B, TMEM9B, CYBRD1, IFT74, TAF6L, CCNP, KLHDC8B, P3H3, ENSG00000226580, AC073842.2, KATNAL2, BSDC1, ENSG00000279939, PDZD2, ENSG00000167807, SLC12A9, SNW1, RIPOR1,
ERCC2, ZNF331, PRIM1, CDC42EP2, MRPL42, LINC03098, CUTA, GATD1-DT, AC005759.1, SMG1, SLC7A8, LAMA5, AC110769.1, ENSG00000277922, ENSG00000253832, BNIP3L, FAM86B3P, MIR6089, ENSG00000278773, RPA3, HECTD4, UBAC2, CNOT9, ITPKC, SNX29,
GUSBP11, TXLNG, PREPL, PRSS16, TIMMDC1, DEPDC1B, TJP1, C6orf58, TMX4, MRPS26, ZNF607, G2E3-AS1, METAP2, MLF1-DT, MIR17HG, LSS, DIO3OS, USP34-DT, ENSG00000254483, TFIP11, ENSG00000257800, CREBZF, ANKS6, ENSG00000267261, LINC00276,
UBXN2A, BRD2, PCDH9, DCUN1D3, HHAT, ZNF652, PTENP1, RAB17, MRPS24, PAK1, CENPH, CMARR, ENSG00000274430, CFAP68, ZC3H14, CHUK, TRAJ57, MIR5188, LINC02202, SFXN5, MBTD1, POFUT1, RUVBL1, CWC25, ZNF266,
SORBS3, AMN1, HYCC1, VPS13B-DT, RCC1, SH3BP4, ANKK1, RBM12B, ZNF689, ZNF638, CAGE1, ENSG00000224505, TOR3A, PLS3, YY1, TJP3, AC010320.3, RNF20, TMEM30A-DT, AC005523.1, TSACC, MIR130AHG, DZIP3, ENSG00000225885, ABT1,
AP003396.3, AC134349.1, TMIGD2, CHMP4B, ZEB2, COBL, BEX4, CCDC190, ZNF273, MRPL19, ENSG00000236939, TRIM26, C1R, TRAJ34, OTX1, MAP3K21, AHR, CYB5B, USP7-AS1, AC110285.2, RFTN1, ENSG00000139323, AC004241.4, ENSG00000283485, PBX2,
OR5I1, ENSG00000234692, ENSG00000149557, NDUFB4, DIPK2A, AFAP1, AC145285.3, AL118558.3, LIPI, EFCAB10, AC022498.1, AC090409.2, AP001432.1, ACSS1, ZFHX3, ENSG00000281501, ENSG00000255727, TYMSP2, AL136964.1, ENSG00000253120, PPM1G, MTRF1L, MAPK7, HNRNPUL2-BSCL2, CNOT3,
PPP1R35, FAM220A, CDC6, RTKN, HEXIM2-AS2, LMTK2, TMOD1, MTO1, ANAPC5, RBM15-AS1, SLC5A3, CDC7, TRAJ13, ZSCAN18, ENSG00000230098, AHNAK, RNF139, DENND1B, TMEM245, PAN2, DAPL1, TMEM191C, LOC101927413, LINC01126, PTOV1-AS1,
CCT5, AC011462.4, CDC37L1, PTPRQ, GPR107, EIF4G2, CCDC181, GLRX3, RPL36A, AC128687.2, MIR6870, ENSG00000224961, DACT3, KCNH6, RNF6, AL135923.1, TERF1, LY6G6D, USP17L7, MIR548AK, FBXO46, HNRNPLL, PRDM1, TMEM200A, ENSG00000279753,
ZNF696, TPX2, PDGFC, GEMIN8, SLC49A4, STARD13, MRM2, ZNF365, NYAP2, ENSG00000249599, PRR5, AC010336.6, MAST1, ELAVL1, MTHFD2, SUGP1, COG7, WIZ, MIR6827, CEBPD, RN7SL34P, LINC02955, UCK1, WDR54, LINC01607,
FBXO17, BTG2-DT, GMFB, PRKD2, THSD7B, SNORD1A, ENSG00000242828, PLAC1, AF001548.1, IDS, TRAF5, TSSK1B, HACL2, PCDHAC2, EXTL3-AS1, POP7, IPCEF1, PTS, CACNA1S, LINC01144, AC022364.1, RNA5SP184, ENSG00000223617, PROS1, ENSG00000283563,
ZC3H12C, FAM138E, CACNA1F, NAIF1, GABRA6, PDE8A, HERC6, AC013733.1, MIR4500HG, PTPRD, MTHFS, ENSG00000174840, MIR4733HG, PSMD11, HOXD8, AIPL1, BNIP3P11, MAGEL2, MT-TD, PPDPF, RN7SKP97, MIR4639, AC027801.4, AP003501.1, ATP6V1F,
RORA-AS1, ZC3H8, RRAS, ENSG00000223473, TMEM267, PNN, SOCS2-AS1, DNAAF11, AC127024.4, RNF130, CDK5RAP3, AL139118.1, ANKZF1, PPP4R1, SNORD95, PPP1R37, C1D, HLA-E, SAP30BP, AK6, BDNF, PPP1R21, ENSG00000214900, ZBTB1, AC008067.1,
POMP, SLC7A1, UVRAG, UFC1, CNBD1, RAB9A, TDG, CHD8, MIR4692, MALRD1-AS1, NAPB, CCDC57, MICA, USP13, CNTFR, LINC03146, BRCC3, RMC1, MACC1, PAQR4, ARRDC4, STOM, DOK4, EXOC3L4, MTCL3,
RBM23, GNAO1, ENSG00000260282, ESYT2, MUC20, P3H2-AS1, CKB, LOC100505942, TKFC, TPCN2, ENSG00000278953, ZCCHC10, TRAV13-1, ENSG00000228211, ALDH1A3, ELP5, PLCL2, ZNF552, CNOT6, MIR216B, NUDT4, KBTBD11, ENSG00000279013, TZMP1, DUS3L,
NFE2L3, SYS1, AC011450.1, ZNF433, RN7SKP183, ARIH2OS, ENSG00000259943, TMEM86B, AC007038.2, SYNJ2BP, HEATR4, CPEB2-DT, ELOA-AS1, RNF103-CHMP3, FBXL2, BX470209.1, GOT1, ENSG00000269837, KCTD21-AS1, NR4A1, C19orf48P, ZNF414, DEPDC5, PDE6A, TRIM15,
ENSG00000228791, EGR4, AL513314.1, AC007250.1, MTMR10, RAB12, YWHAB, BAMBI, AC021242.3, AC027277.2, AC079793.1, GABBR2, CACNA2D4, RHBDD3, TBC1D12, PWWP2A, PTER, HSF4, ZNF382, PPP1R26, RN7SL809P, HOXB9, GPATCH11, LOC124901990, STAU2,
BZW1, NEUROD6, ENSG00000237099, CHMP3-AS1, SNORD57, TSPYL4, ENSG00000268889, PEX13, SLC1A1, RDX, NABP1, ENSG00000213172, NFE2L1-DT, LINC02691, GATA6-AS1, KCTD21, AC018761.2, AC245052.1, HSPA1L, AP004609.3, ARHGAP27, LINC00311, SAMD14, SNX20, PRXL2C,
PDZD7, ENSG00000281469, FSTL5, PLPP4, UBASH3A, RPA1, MISO1, ENSG00000229931, LINC02739, TAMALIN, UNC45A, TNNC1, LEKR1, ENSG00000197182, FAM86C2P, C6orf52, CYP2R1, ZNF25-DT, USP34, ENSG00000226856, FBXW7, FOXP2, MRM3, WDR18, DHX8,
TMEM44, CBLN1, DOCK5, ANKRD11-DT, LOC100420514, GPR176, ROCK2, CFAP70, STK32C, AKAP8, MUC4, ALG1, RAP2C, AL049539.1, CFAP20, TTC3, SELENOOLP, EMC10, PRAP1, ENSG00000264668, EIF5B, ENSG00000229122, SCARNA20, NRN1, CEP57,
MT-TL2, CDC42SE2, ZNF439, AC011472.3, FAM86HP, DORIP1, AC005332.1, RNU6-1031P, CDKAL1, TMEM98, GTSE1, RCCD1, MGST3, LINC01089, ZNF493, SPOP, UBE2D1, HTR7, DNMT3B, PLTP, RPL13A, ENSG00000269680, DERL2, AC073896.5, JAK1,
LOC124904769, ENSG00000248740, MIR615, TRADD, SNORA31B, SNORA6, SEC11C, IGLV7-46, ADAP2, HERC3, LINC01549, FOXM1, ENSG00000214265, TBC1D2, TNRC18, ENSG00000253861, ENSG00000256028, CLUL1, LINC01886, UGGT2, CLDND1-AS1, ADRB2, ENSG00000258982, PDLIM5, ENSG00000223495,
ENSG00000278893, KLF2-DT, STAM-DT, SALL1, BLTP3B, NSFL1C, ENSG00000196096, BMAL2, CAMK2N1, RNA5SP479, COL4A3, KCNH8, RBPJ, ENSG00000231700, RRAGC-DT, AC145285.2, PCYOX1L, ZNF304, LPAR2, MRPL46, AL627171.1, CAB39L, AP001062.2, OSBPL8, TRIML2,
MIR1293, SEC14L4, ITM2B, ZDHHC5, BLMH, SPATA1, RPP38, ENSG00000273217, NBPF11, ZNF296, AP000892.1, NHLH2, ZNF442, IQSEC2, MTFR1, HMG20A, AC233280.1, DGUOK, CAP1P2, KIF21A, AL604028.1, HLX, FTSJ3, ENSG00000266904, NME5,
NUP205, DESI1, SHLD1, RIT1, STXBP5L, SOS2, KCNQ3, AMN1-AS1, PAFAH1B1, TTYH3, DEPTOR, FHL1, MLLT3, ANKRD20A5P, IL1RN, TRIM39, TWF2-DT, ENSG00000272436, STC2, TBX1, MTND3P21, AC012355.1, KCTD9, PSPH, PIGK,
TDP1, EMC1-AS1, ENSG00000258924, PITPNC1, SMARCA5, RNF41, ZNF675, TMEM178A, MYC, MAP3K1, TMEM214, ADPGK, PPBPP2, Z98752.4, SMAD9, SERGEF, IL11RA, YBX3, ZBTB7A, CPVL, AC105271.1, BRD3, AC005920.3, YIPF6, MRTFA,
FBN1, SEL1L, PAXIP1, FARP1, RAMP1, NDUFAF3, ZNF875, IL1R1, ZNF302, SRPK1, SNORD116-26, BSG, ZNF300, MIR7974, ENSG00000272752, RNA5SP170, DNAAF8, C17orf100, TRGV7, PRKAG1, PDF, GLB1, HDAC9, IFT70A, ECH1,
AC114730.1, RPL6, ARHGEF17, TNRC6C, ENSG00000255234, AC027801.3, RIN1, B3GALT1-AS1, ZFTA, PLD4, METTL23, JPX, OTUD7B, SNORD38A, PRPF40B, SLC2A9, XPA, TUBAP11, FAM194C, ATF2, ENSG00000245322, ENSG00000277830, STMN3, SIX1, KIF23,
EVA1C, RIMKLA, RPL31, ASCC2, GLUD1, OGG1, ENSG00000279368, LAG3, GIT1, ENSG00000259433, FAM114A1, GAREM1, RN7SKP207, TTC31, IL2RG, ANKRD63, ENSG00000264545, GTPBP4, LPGAT1, RPN1, TP53I13, AL691403.2, LATS2, ANAPC2, AC090360.1,
AC073848.1, MAN2C1, AHCYL1, CCSAP, U2SURPP1, ENSG00000279126, SNX1, RAI1, CYP2J2, LONP1, RNU6-807P, ENOSF1, ENSG00000237670, EXOC6B, PCMTD1, NLRP14, RALBP1, XRRA1, PRELID1, CHRD, LMAN2L, SKAP1, SLC4A2, JMJD7-PLA2G4B, GALNT11,
RAB5B, PTPN1, IER5L, TSR3, LDHD, IGSF21, RELN, SRRM3, BBS12, UNC93B1, VSTM2A, ENSG00000152926, SORD2P, WDR87, ZNF808, ZDHHC2, ARIH2, GFUS, ZNF790-AS1, RCAN2-DT, ENSG00000235151, EIF3L, RNF180, KYAT1, AC027682.6,
RNU6-975P, FTX, FN1, COL4A2, WDR86-AS1, TNFRSF11A, IRF2, ENSG00000271784, SAR1B, UBL4A, USP8, MBOAT7, LOC100652967, CFAP65-AS1, PRDX3, EDRF1-DT, HPN, RAB22A, CDR2, FBXO36, SDHAF3, NOL10, TK1, ZNRD2, LOC124902923,
MIR874, TAB3, PCYOX1, ECE2, LOC100507053, SLC31A1, NBR1, MYO5B, CPB1, TWSG1, LOC100419859, AC134043.2, HCN1, MAFK, ENSG00000204422, SPOCK1, ENSG00000274322, ENSG00000223575, AC097641.2, GPR160, TYW1B, TBC1D23, B4GALT3, RGSL1, EPHA3,
ZNF692, UBXN10, RN7SKP40, MRPL13, MYBPC1, ESCO1, REPIN1, LENG8-AS1, STAG3L3, RSPH1, EIF5, HLCS-AS1, ENSG00000272282, KLHL29, WDR75, PARP12, AHI1, ENSG00000255330, PSMA1, DLX2, ENSG00000229498, RNA5SP155, PMM1, SNORD13, PDSS2,
SMARCA2, RCBTB1, ELOVL7, MMS19, CMTM3, RN7SL736P, ENSG00000272180, ENSG00000224988, TMEM185B, NUTF2, ENSG00000259910, LINC00680, LERFS, PAM, TMEM164, ABCA17P, TRIM9, NOL11, AL355490.2, CAMKK1, ERCC1, ROR1, THAP7, NIPSNAP3B, ZNF445,
ALPL, ENTPD8, ENSG00000220804, CEP72, NME9, LINC02328, AL591222.1, CDC42EP3, GLE1, TYSND1, PITPNB, KLHL5, EMC7, FGF21, ZFP42, HDAC7, HSD17B2, FADD, DNASE2, ENSG00000256176, DHH, POLR2F, ENSG00000256206, GPR35, ARL2BP,
SLC46A1, RND1, SEPTIN7P1, CARD9, MIR1226, F2RL3, RPL24, ALG2, GPHA2, P2RY11, HSPA5-DT, RTL10, MAGI3, XRCC5, CEP112, GPX3, SLC39A14, GPS1, SLC2A4RG, LRRC20, LAMP2, RFWD3, ENSG00000276991, ZNF582, LYN,
OSGEPL1-AS1, ZNF260, NEDD9, DANT2, NEK2-DT, SPNS2, AC246785.3, PTPDC1, LOC124903629, PRMT1, GPR146, AC021683.1, PSMG3-AS1, ENSG00000254314, PSMD14-DT, LINC01972, ENSG00000271180, ENSG00000245552, STT3A, FOXL2, SPMAP2L, SLC25A1P5, CYB5D1, ENSG00000258017, EGLN2,
ACTN4, NRP1, NUCB2, YPEL3, RNMT, COLEC12, ARMC7, PMPCB, RPS6KA4, FZD7, HSD17B1, ZNF783, AC091564.6, TP53BP2, C8G, EMD, PHLDB2, RNU7-27P, TLE4, NUMBL, RASSF3-AS1, AMHR2, GALNT1, PROSER1, DPM2,
CKAP5, UBE2Q1, TTC23L, AL354919.2, TGIF2-RAB5IF, AC004825.2, TMEM259, COLEC11, BCAR1, ADSL, ZNF892, ENSG00000255050, CDS2, LOC101929270, PON2, NRTN, ENSG00000233937, AC087257.1, ENSG00000241651, MCM6, SPINK5, AL158834.2, TMPRSS3, DPH1, TMSB4X,
PANO1, TBKBP1, MEF2C-AS2, FRG1JP, ACTR3B, S100A14, CAPS2, SCLY, BICRAL, DUSP16, CLTCL1, TLX2, ZNF559-ZNF177, KHK, WIPF1, MRPL11, HOXC5, LONRF1, YJEFN3, UPK2, FKBP2, VPS37B, CLCN5, EXTL1, UBQLN1-AS1,
ADAMTS9-AS1, NUCB1, LRBA, QTRT2, TBC1D10A, URGCP-MRPS24, ENSG00000228323, WARS1, MMP28, RAD54L, SPAG7, RNU4ATAC16P, AC023790.2, ENSG00000257808, AC007448.3, ASB7, CCT3, MED12, ENSG00000279884, ARIH1, TRMT112, MSH5-SAPCD1, POPDC1-AS1, CIAO2B, ATP6V0E1,
PHF21A, AL132857.1, ENSG00000239607, MACF1, ENSG00000176912, AP5M1, SLC27A6, LAT2, IDI1, FIP1L1, AC022087.1, AL162431.1, CRIM1-DT, KLHL27, AL596247.1, LINC01399, MIR6747, COL4A4, COA6-AS1, AC025423.1, NUP50-DT, ODAM, ZNF532, FAM151B-DT, ENSG00000227718,
S1PR4, ENSG00000220343, BLVRA, PTPRE, GABPA, ENSG00000279306, SNORD16, YIPF3, SLC35C1, DPY19L3, PARD3B, DELEC1, TBC1D10B, HTD2, ENSG00000267179, PHF20L1, TSPAN9, C3orf62, SLC1A2-AS1, TERF1P7, TAMM41, SIRAL1, ZBED3, ENSG00000226965, STX4,
ENSG00000111850, LNC-LBCS, LOC124901856, LINC00578, KATNA1, PIEZO2, HES4, PARD3, SGCE, RNVU1-21, TRAPPC12, AL589923.1, HCCS, DRC8, ENSG00000258465, FZD4, LOC105375344, ENSG00000257433, MOXD2P, ENSG00000260342, AC096947.1, MPP2, HAO2-IT1, CSKMT, ACSL4,
OGA, ENSG00000258653, AC068724.1, RN7SL403P, IL1R1-AS1, CTCFL, VWF, ENSG00000256407, COA8, ENSG00000277108, AP005242.3, CD320, RNA5SP50, AC139795.2, AC010205.1, PTGES3L-AARSD1, LINC02643, MRPS9-AS1, ADRM1, MELK, WDR35-DT, ASRGL1, JARID2-AS1, KCNH1, SHISA5,
ENSG00000233492, PTP4A1, ZNF75D, DOP1B, TARDBP, MAD2L1BP, AC104564.2, AL590705.1, AC087439.2, TUFM, NAA60, ZNF460-AS1, PSMA3-AS1, RPL37P6, ENSG00000282840, AL137224.1, SEC24B, AC005972.3, TRAV8-3, GHRL, PRMT5-DT, FNTB, DENND3, DOCK1, P3H4,
THPO, ZNF654, MT-TE, AL445309.1, MIR6879, KRTAP9-1, ENSG00000272772, LOC102723536, ENSG00000280671, DNAJC14, TOM1, GABRE, UTP6, SPATC1L, C6orf136, SF3A1, AC005828.3, ZDHHC12, ENSG00000226819, ARL5B, CRKL, ABHD18, ENSG00000274420, ICAM5, TENM2,
RNU6-418P, DNAJC25-GNG10, ZNF473, MPST, EIF3G, AC019349.1, RUNX3, RNA5SP18, SUCO, SAFB2, CATSPERB, APOO, PDHA1P1, HBP1, AC007849.1, ZC3H3, DUS4L, ENSG00000237557, AL162171.1, ENSG00000232220, NTN3, PARN, WRNIP1, ZMYND15, DENND5B-AS1,
AL023806.1, ENSG00000224825, FAM53B, ENSG00000260057, RPIA, ZNF516, HAUS8, TRIM45, TBK1, ENSG00000280160, SIPA1L3, SGPP1, GSE1, ENSG00000258186, CHRAC1, COMT, RAP2A, ENSG00000233877, NECTIN1-AS1, RNU6ATAC32P, CLIP1, GABARAPL1, ENSG00000235997, AC068831.6, MED6,
ITGAV, JAG1, SLC35F4, MAGI2-AS3, UBE2Z, EOLA2, POLR2J2, TMTC2, LOC124900256, NSMAF, SPOPL, ENSG00000261326, LRRC47, RGS4, CTF1, PDGFRA, HAGH, CENPM, RNU6-353P, TP73, KCTD6, AL109945.1, PGS1, PLXNC1, COX19,
SERF2, IPMK, NUP35, SNORD63B, ENSG00000262691, OCIAD1, IGHMBP2, AADAT, HR, TUSC1, AC112236.2, ENSG00000270409, CREG1, SLC9A5, SMIM12, RANBP1, THAP3, KIF13A, TMED3, AC092941.2, ZNF37A, NARF, PYGM, VLDLR-AS1, KRT7,
KIF18A, MISFA, AL109811.1, GTF2I, LACTB, RBMS1, ZSCAN16, ENSG00000279009, TRGV5, ENSG00000201078, LOC124902108, SPECC1-DT, ADCY3, CACNB4, PCBP3, SPIDR, ENSG00000256196, NCKAP5-AS2, LRRC56, ZNF487, EXOSC6, BX255925.1, DBNL, LINC00629, RNU6-519P,
AC016405.2, RFNG, STAB1, KIF26A, TIAL1, MAP7D1, IMPA1, ACO2, MIR548AN, ENSG00000235848, ENSG00000223745, ROBO3, KLRC4, AL445123.1, KIZ, RPL12P34, CA13, METRN, PIERCE2, TREX2, PLOD3, ENSG00000255513, PPP1R16B, CD63, FAM13C,
C11orf21, ENSG00000243280, BCAS4, MIR647, THBS4-AS1, NAGK, LINC02323, ENSG00000227644, NSMF, RNU6ATAC, CYTH3, LOC101927702, ENSG00000225561, RNA5SP528, ENSG00000248996, ABCC8, SAXO3, ENSG00000250455, AC018638.7, RDH13, ENSG00000224086, CREM, ZNF480, AC093591.2, AL161937.1,
ENSG00000269145, ENSG00000253181, STK38, ADAMTS15, CASP6, ARPC4, DCAF17, ABHD3, DNAJC3, FOXA1, ENSG00000272896, ENSG00000253264, LOC100128093, AC068196.1, ANKRD20A11P, WDR36, ZNF784, KDM5A, FBXO31, GAS7, KIF18B, LINC02068, ADAP1, CPPED1, PLSCR2,
CLDN5, TMEM62, GABRG2, KCNK12, ENSG00000169093, CSK, CTBP2, LOC105372480, SULT4A1, NSD3, AC135050.1, BLOC1S5, AS3MT, AC106739.1, NYX, HAAO, ENTR1, ENSG00000235924, CACNA2D3, ENSG00000248448, OSBPL3, POLM, SRP68, LINC03015, LOC105369728

Factor: NEUROD1 (neuronal differentiation 1)
